microRNA set: NONHSAG032397
Species: Homo sapiens
Database: miEAA, NPInter precursor

microRNAs (2):
- hsa-mir-150
- hsa-mir-98
